Organism: Homo sapiens
Source: Enrichr library Azimuth Cell Types 2021
Set type: marker genes of a cell type
Resource: https://azimuth.hubmapconsortium.org/

Genes (10):
ADGRV1, HPSE2, SLC1A3, AQP4, GPC5, OBI1, SLC1A2, ARHGAP24, COL5A3, CST3

Gene set: Astrocyte CL0000127
